GO term: RNA stem-loop binding
Species: Sus scrofa
Database: Gene Ontology annotations
Description: Binding to a stem-loop in an RNA molecule. An RNA stem-loop is a secondary RNA structure consisting of a double-stranded RNA (dsRNA) stem and a terminal loop.
Identifier: GO:0035613
Synonyms: RNA hairpin binding; RNA hairpin loop binding
Parent terms: is a RNA binding
Aspect: molecular function
Evidence codes: IBA biological aspect of ancestor; IEA electronic annotation

Genes annotated directly (2):
- RC3H1 (ring finger and CCCH-type domains 1): enables, IBA; IEA
- RC3H2 (ring finger and CCCH-type domains 2): enables, IBA; IEA

Genes annotated directly: enables, IEA (8):
CSDE1 DAZAP1 DDX3X DDX56 DHX9 FMR1 LARP6 METTL16
